GOBP_LACTATE_TRANSMEMBRANE_TRANSPORT
Homo sapiens, MSigDB 2026.2.Hs, GO biological process

lactate transmembrane transport

Exact source: GO:0035873

Members (8):
SLC16A1, SLC5A8, EMB, SLC5A12, ACACB, SLC16A3, SLC16A8, SLC16A7
